# MUM1

Organism: Homo sapiens
Source: miEAA, NPInter mature

microRNAs (29):
- hsa-miR-100-5p
- hsa-miR-103a-2-5p
- hsa-miR-106b-3p
- hsa-miR-125a-3p
- hsa-miR-125b-5p
- hsa-miR-141-3p
- hsa-miR-142-3p
- hsa-miR-154-3p
- hsa-miR-1827
- hsa-miR-188-3p
- hsa-miR-1911-3p
- hsa-miR-199a-5p
- hsa-miR-199b-5p
- hsa-miR-200c-3p
- hsa-miR-204-3p
- hsa-miR-211-3p
- hsa-miR-212-5p
- hsa-miR-22-3p
- hsa-miR-296-3p
- hsa-miR-3180-3p
- hsa-miR-3183
- hsa-miR-331-3p
- hsa-miR-365a-3p
- hsa-miR-365b-3p
- hsa-miR-409-5p
- hsa-miR-4319
- hsa-miR-587
- hsa-miR-6866-3p
- hsa-miR-760
